Organism: Homo sapiens
Source: miEAA, miRBase Seed family mature

microRNAs (2):
- hsa-miR-3972
- hsa-miR-1202

microRNA set: UGCCAGC
